Organism: Homo sapiens
Source: Alliance of Genome Resources disease annotations
Evidence codes: IAGP association of genotype and phenotype

Associated genes (1):
- MSL3 (MSL complex subunit 3): implicated, IAGP

Disease: Basilicata-Akhtar syndrome
A syndromic X-linked intellectual disability characterized by global developmental delay apparent from infancy, feeding difficulties, hypotonia, and poor or absent speech that has material basis in hemizygous or heterozygous mutation in the MSL3 gene on chromosome Xp22.2.
Identifier: DOID:0111838
Synonyms: INTELLECTUAL DEVELOPMENTAL DISORDER, X-LINKED, SYNDROMIC, 36; MRXS36; MRXSBA; MSL3-RELATED CONDITION; syndromic X-linked mental retardation 36; syndromic X-linked mental retardation, Basilicata-Akhtar type
Parent terms: is a syndromic X-linked intellectual disability
